Organism: Bos taurus
Source: Gene Ontology annotations
Aspect: biological process
Evidence codes: IEA electronic annotation

Genes annotated directly: involved in, IEA (4):
- BLOC1S2 (biogenesis of lysosomal organelles complex 1 subunit 2)
- C1H21orf91 (chromosome 1 C21orf91 homolog)
- CHD5 (chromodomain helicase DNA binding protein 5)
- SIN3A (SIN3 transcription regulator family member A)

Further genes annotated to more specific terms (1):
ASCL1

GO term: cerebral cortex neuron differentiation
The process in which a relatively unspecialized cell acquires specialized features of a neuron residing in the cerebral cortex.
Identifier: GO:0021895
Parent terms: is a forebrain neuron differentiation
Child terms with annotated genes: cerebral cortex GABAergic interneuron differentiation (1)
